# synaptic vesicle transport (GO:0048489)

Organism: Caenorhabditis elegans
Source: WormEnrichr library GO Biological Process AutoRIF
Set type: genes linked to the term through PubMed papers that mention both

Genes (99):
aex-3, aex-6, arl-8, atg-9, blos-1, blos-2, blos-8, blos-9, C56E6.2, calf-1, casy-1, cav-2, cdc-42, cdk-5, cdka-1, cha-1, cyy-1, dlk-1, dnc-1, dnc-5, dnc-6, dylt-1, dyn-1, dyrb-1, eat-17,
eat-4, ehs-1, elks-1, exp-1, fat-3, fsn-1, hal-3, ins-22, itsn-1, klc-1, klc-2, klp-7, kxd-1, lev-10, lev-9, lin-14, lrk-1, nab-1, nsf-1, nsy-1, osm-3, pct-1, pde-4, rab-3, rab-5,
rabx-5, rbf-1, ric-19, ric-4, ric-8, rpm-1, sam-4, sel-2, snb-1, sng-1, snpn-1, snt-1, syd-1, syd-2, tbc-2, tir-1, tph-1, unc-10, unc-101, unc-104, unc-108, unc-11, unc-116, unc-13, unc-14,
unc-16, unc-18, unc-2, unc-23, unc-25, unc-26, unc-30, unc-33, unc-36, unc-37, unc-4, unc-41, unc-43, unc-46, unc-47, unc-49, unc-5, unc-57, unc-64, unc-86, vglu-2, wsp-1, ykt-6, zyg-8
